Organism: Caenorhabditis elegans
Source: Alliance of Genome Resources disease annotations
Evidence codes: IEA electronic annotation

Associated genes (9):
- lad-2 (Ig-like domain-containing protein;Neuroglian): marker via orthology, IEA based on L1CAM (Hsa)
- F25H9.7 (Succinate dehydrogenase assembly factor 3): implicated via orthology, IEA based on SDH7 (Sce)
- cki-1 (Cyclin-dependent kinase inhibitor 1): implicated via orthology, IEA based on Cdkn1b (Rno)
- sdhb-1 (Succinate dehydrogenase): implicated via orthology, IEA based on SDHB (Hsa)
- cki-2 (Cyclin-dependent kinase inhibitor domain-containing protein): implicated via orthology, IEA based on Cdkn1b (Rno)
- vhl-1 (von Hippel-Lindau tumor suppressor homolog): implicated via orthology, IEA based on VHL (Hsa)
- sdha-1 (Succinate dehydrogenase): implicated via orthology, IEA based on SDH1 (Sce)
- sdha-2 (Succinate dehydrogenase): implicated via orthology, IEA based on SDH1 (Sce)
- ard-1 (3-hydroxyacyl-CoA dehydrogenase;3-hydroxyacyl-CoA dehydrogenase type-2): implicated via orthology, IEA based on HSD17B10 (Hsa)

Further genes annotated to more specific terms (5):
- mev-1 (Succinate dehydrogenase cytochrome b560 subunit, mitochondrial)
- misc-1 (Mitochondrial 2-oxoglutarate/malate carrier protein)
- Y57A10A.29 (Succinate dehydrogenase assembly factor 2, mitochondrial)
- dlst-1 (Dihydrolipoyllysine-residue succinyltransferase component of 2-oxoglutarate dehydrogenase complex, mitochondrial)
- sdhd-1 (Putative succinate dehydrogenase)

Disease: pheochromocytoma
An endocrine organ benign neoplasm that arises within the adrenal medulla, releasing epinephrines and norepinephrines hormones that cause either episodic or persistent high blood pressure.
Identifier: DOID:0050771
Synonyms: phaeochromocytoma; pheochromocytomas
Parent terms: is a endocrine organ benign neoplasm
Child terms with annotated genes: paraganglioma (11)
